microRNA set: RP11-941F15.1
Species: Homo sapiens
Database: miEAA, NPInter mature

microRNAs (1):
- hsa-miR-106a-3p
